histone kinase activity
Homo sapiens, miEAA, miRPathDB GO Molecular function mature

microRNAs (6):
hsa-miR-16-5p, hsa-miR-193b-3p, hsa-miR-195-5p, hsa-miR-24-3p, hsa-miR-488-5p, hsa-miR-497-5p
